Organism: Homo sapiens
Source: Harmonizome dataset GWASdb SNP-Phenotype Associations
Set type: phenotype
Association: gene-phenotype associations by manual GWAS curation
Measurement: genetic association by data aggregation from genome-wide association and other genetic association studies

Genes (7):
SLC39A11, ST6GALNAC3, TBC1D9, WWOX, MGAT5B, NPAS3, DPYSL2

Set: gastrointestinal hemorrhage
Hemorrhage affecting the gastrointestinal tract. (Human Phenotype Ontology, HP_0002239)
Link: http://jjwanglab.org/gwasdb/gwasdb2/gwasdb2/go_trait/HP:0002239
